endothelial cell migration
Canis lupus familiaris, Gene Ontology annotations

The orderly movement of an endothelial cell into the extracellular matrix to form an endothelium.

Identifier: GO:0043542
Parent terms: is a cell migration
Child terms with annotated genes: endothelial cell chemotaxis (4); blood vessel endothelial cell migration (16); lymphatic endothelial cell migration (1)
Aspect: biological process
Evidence codes: IBA biological aspect of ancestor; IEA electronic annotation

Genes annotated directly (2):
- LOC119881359 (nuclear pore-associated protein 1-like): involved in, IBA; IEA
- S100P (S100 calcium binding protein P): involved in, IBA; IEA

Genes annotated directly: involved in, IEA (14):
- A0A8I3N5L4
- ABL1 (ABL proto-oncogene 1, non-receptor tyrosine kinase)
- ADGRA2 (adhesion G protein-coupled receptor A2)
- CDH13 (cadherin 13)
- FAP (fibroblast activation protein alpha)
- FN1 (fibronectin 1)
- GREM1 (gremlin 1, DAN family BMP antagonist)
- PAXIP1 (PAX interacting protein 1)
- PLEKHG5 (pleckstrin homology and RhoGEF domain containing G5)
- PLXND1 (plexin D1)
- PXN (paxillin)
- S100A12 (S100 calcium binding protein A12)
- S100A2 (S100 calcium binding protein A2)
- S100A9 (S100 calcium binding protein A9)

Further genes annotated to more specific terms (18):
- ADTRP (androgen dependent TFPI regulating protein)
- CDH5 (cadherin 5)
- CXCL13 (C-X-C motif chemokine ligand 13)
- EGR3 (early growth response 3)
- EHD4 (EH domain containing 4)
- EPHB4 (EPH receptor B4)
- GPLD1 (glycosylphosphatidylinositol specific phospholipase D1)
- LGALS8 (galectin 8)
- LOC100856339 (phosphatidylinositol 3-kinase regulatory subunit gamma)
- MIA3 (MIA SH3 domain ER export factor 3)
- MICALL1 (MICAL like 1)
- MMRN2 (multimerin 2)
- MYH9 (myosin heavy chain 9)
- PACSIN2 (protein kinase C and casein kinase substrate in neurons 2)
- RAB13 (RAB13, member RAS oncogene family)
- SOX18 (SRY-box transcription factor 18)
- SRF (serum response factor)
- VEGFA (vascular endothelial growth factor A)
